Organism: Mus musculus
Source: Gene Ontology annotations
Aspect: biological process
Evidence codes: IBA biological aspect of ancestor; IDA direct assay; IEA electronic annotation; IMP mutant phenotype; ISO sequence orthology

Genes annotated directly (5):
- Ube2e1 (ubiquitin-conjugating enzyme E2E 1): involved in, IBA; IEA; ISO
- Ube2l6 (ubiquitin-conjugating enzyme E2L 6): acts upstream of or within, IDA PMID:16139798; ISO | involved in, IBA; IEA; ISO
- Ube2e2 (ubiquitin-conjugating enzyme E2E 2): involved in, IBA; IEA; ISO
- Uba7 (ubiquitin-like modifier activating enzyme 7): acts upstream of or within, IDA PMID:16139798; IMP PMID:16382139; ISO | involved in, IBA; IEA; ISO
- Isg15 (ISG15 ubiquitin-like modifier): acts upstream of or within, IDA PMID:16139798 | involved in, IDA PMID:22022510; IBA; IEA; ISO

GO term: ISG15-protein conjugation
The covalent addition to a protein of ISG15, a ubiquitin-like protein.
Identifier: GO:0032020
Parent terms: is a protein modification by small protein conjugation
